Organism: Gallus gallus
Source: Gene Ontology annotations
Aspect: biological process
Evidence codes: IBA biological aspect of ancestor; IEA electronic annotation; ISS sequence or structural similarity

Genes annotated directly (9):
- C9orf72 (C9orf72-SMCR8 complex subunit homolog): involved in, IBA; IEA
- DCAF12L2 (DDB1 and CUL4 associated factor 12 like 2): acts upstream of, ISS
- DRAM1: involved in, IBA; IEA
- GPR137B (G protein-coupled receptor 137B): involved in, IBA; IEA
- PIP4K2A (phosphatidylinositol-5-phosphate 4-kinase type 2 alpha): involved in, IEA; ISS
- RMC1 (regulator of MON1-CCZ1): involved in, IEA; IBA
- SOGA1: involved in, IEA; IBA
- USP10 (ubiquitin specific peptidase 10): involved in, ISS; IBA
- USP13 (ubiquitin specific peptidase 13): involved in, ISS; IEA

Genes annotated directly: involved in, IEA (24):
WDR41, A0A8V1ABB1, ATM, RAB39B, ATG13, PIP4K2C, PIP4K2B, UVRAG, CISD1, PIK3R4, MAPK15, PARK2, TPCN2, BECN1, MTCL1, MTOR, ACER2, SOGA3, LRRK2, BCL2, CISD2, SMCR8, WDR24, PIK3R2

Genes annotated directly: involved in, IBA (5):
- WAC (WW domain containing adaptor with coiled-coil)
- ULK3 (unc-51 like kinase 3)
- ULK1
- RPTOR (regulatory associated protein of MTOR complex 1)
- ULK2

Further genes annotated to more specific terms (127):
CPTP PINK1 CSNK2A1 FEZ2 PLEKHF1 SESN3 PLK2 RRAGD CTTN ENDOG ELAPOR1 DEPTOR CDK5RAP3 ZC3H12A PPTC7 FBXO7 TRIM25 DAPK1 TBK1 STAT3 AMBRA1 TOM1 FLCN RAB3GAP2 MUL1
A0A8V1ALD4 MTMR9LP INFG SETD2 PARL FBXW7 TECPR1 SESN2 TRIM32 MID2 DHRSX LARP1 SEC22B SCFD1 GNAI3 SIRT1 RUFY4 STK11 PIK3C2A A0A8V0YDX3 CTSA FOXO1 UBQLN4 SLC35D3 TRIM8
LOC107050229 FOXK1 HTT CLEC16A EIF4G1 ATP6V0A1 SREBF1 QSOX1 NPRL3 FKBP8 FOXK2 DNM1L PRKD1 SNX18 SIRT2 TRIM23 ATG101 HSPB8 NOD1 SESN4 SNX4 LEPR SUPT5H ATP13A2 MCL1
CATSPER4 TMEM59 SESN1 FYCO1 SQSTM1 LYPLA1 USP33 TBC1D14 EP300 IL10 EGFR KDM4A USP30 RUBCN EIF4G2 WNK1 PRKAA2 BAG3 FEZ1 ATG14 CERS1 TRIM65 RAB37 HTRA2 DAP
DDRGK1 TSC2 PAFAH1B2 TMEM173 VPS13D TP53INP1 PSMD14 DEPDC5 UFL1 PLK3 UBR4 A0A8V0YNK0 KLHL22 RNF152 LRSAM1 USP20 EIF2AK1 SNX7 RB1CC1 DCN TPT1 GFAP LZTS1 OPTN MTMR8
VPS13C TFEB

GO term: regulation of autophagy
Any process that modulates the frequency, rate or extent of autophagy. Autophagy is the process in which cells digest parts of their own cytoplasm.
Identifier: GO:0010506
Parent terms: is a regulation of catabolic process
Regulates: regulates autophagy
Child terms with annotated genes: negative regulation of autophagy (43); positive regulation of autophagy (87); regulation of macroautophagy (82); regulation of autophagy of mitochondrion (19); regulation of chaperone-mediated autophagy (3)
